# AT1G64620 binding targets (part 1 of 3)

Organism: Arabidopsis thaliana
Source: Plant Cistrome DAP-seq (O'Malley et al. 2016)
Assay: DAP-seq on PCR-amplified, unmethylated leaf genomic DNA
Peaks: 21214
Target rule: peak summit from 1,000 bp upstream to 200 bp downstream of the gene start

Genes with a peak near their start (7620):
3BETAHSD/D1, 3xHMG-box1, 4CL1, 4CL8, A/N-InvB, AAC1, AAC2, AACT1, AAE11, AAE12, AAE13, AAE17, AAK6, AAP7, AAPT2, AARE, AATP1, ABA2, ABA4, ABCA3, ABCA7, ABCB11, ABCB12, ABCB13, ABCB15,
ABCB27, ABCB28, ABCB6, ABCC11, ABCC13, ABCC3, ABCC4, ABCC5, ABCD1, ABCD2, ABCG11, ABCG14, ABCG18, ABCG22, ABCG23, ABCG25, ABCG3, ABCG40, ABCG43, ABCG5, ABCG6, ABCG9, ABCI14, ABCI17, ABCI9,
ABF4, ABI1, ABI2, ABI3, ABIL2, ABIL4, ABO5, ACA1, ACA10, ACA11, ACA2, ACA7, ACBP1, ACBP2, ACD2, ACDO1, ACHT5, ACI1, ACL, ACL5, ACO1, ACR11, ACR4, ACS, ACS11,
ACS2, ACS7, ACT11, ACT12, ACT8, ACT9, ACX4, ACX5, ADC2, ADCL, ADF10, ADF4, ADF5, ADK1, ADK2, ADNT1, ADR1, ADR1-L2, ADS1, ADT2, AFB4, AFH14, AFP2, AGAL2, AGC2-1,
AGD1, AGD2, AGD6, AGD8, AGD9, AGF2, AGL13, AGL15, AGL18, AGL21, AGL23, AGL24, AGL28, AGL33, AGL41, AGL55, AGL56, AGL6, AGL61, AGL62, AGL65, AGL67, AGL71, AGL72, AGL8,
AGL86, AGL95, AGL97, AGL99, AGO10, AGO3, AGO9, AGP10, AGP13, AGP2, AGP21, AGP24, AGP27, AGP31, AGP41, AGP9, AGT3, AHL1, AHL22, AHP2, AHP3, AHP4, AIG2L, AIL6, AIL7,
AILP1, AIP2, AIR9, AIRP1, AIRP2, AK-HSDH II, AKINBETA1, AKN2, AKR4C8, AL4, AL6, AL7, ALAAT2, ALB3, ALC, ALDH10A8, ALDH2B4, ALDH3H1, ALDH3I1, ALE1, ALE2, ALIS1, ALL1, ALMT12, ALMT6,
ALMT9, alpha-ADR, AME3, AMI1, AMSH2, AMT1;2, AMY2, AMY3, AN3, ANL2, ANN6, ANNAT1, ANNAT2, ANNAT3, ANNAT4, ANNAT7, ANTR2, ANX1, ANX2, AO, AO1, AOC2, AOP3, AOS, AP2,
AP3, AP4.3A, APC2, APC8, APG3, APG7, APG9, APK2B, APK3, APL4, APO1, APO4, APRL6, APRL7, APRR2, APS1, APS2, APS3, APT4, APX2, APY2, AQI, AR192, AR401, ARA-2,
ARA4, ARA6, ARAB-1, ARABIDILLO-1, ARABIDILLO-2, ARAC9, ARASP, ARCK1, AREB3, ARF11, ARF16, ARF17, ARF19, ARF23, ARF3, ARF4, ARF9, ARFB1A, ARI1, ARI10, ARI15, ARI16, ARI9, ARIA, ARK3,
ARL2, ARLA1B, ARLA1C, ARLA1D, ARO1, ARO4, ARP1, ARP4, ARR11, ARR15, ARR3, ARR7, ARV1, AS1, ASA1, ASD2, ASF1B, ASG5, ASHH1, ASHH4, ASP1, AST56, ASY3, AT-HSFA7B, AT-HSFB2B,
AT-P4H-1, AT1G01080, AT1G01240, AT1G01250, AT1G01305, AT1G01320, AT1G01390, AT1G01830, AT1G01840, AT1G01980, AT1G02070, AT1G02074, AT1G02080, AT1G02150, AT1G02260, AT1G02320, AT1G02360, AT1G02391, AT1G02470, AT1G02575, AT1G02610, AT1G02620, AT1G02710, AT1G03040, AT1G03050,
AT1G03210, AT1G03320, AT1G03365, AT1G03440, AT1G03457, AT1G03540, AT1G03620, AT1G03670, AT1G03720, AT1G03730, AT1G03743, AT1G03746, AT1G03760, AT1G03920, AT1G04000, AT1G04030, AT1G04210, AT1G04330, AT1G04430, AT1G04501, AT1G04555, AT1G04660, AT1G04684, AT1G04990, AT1G05060,
AT1G05290, AT1G05310, AT1G05320, AT1G05330, AT1G05450, AT1G05520, AT1G05540, AT1G05550, AT1G05577, AT1G05640, AT1G05650, AT1G05670, AT1G05675, AT1G05710, AT1G05740, AT1G05790, AT1G05805, AT1G05910, AT1G05920, AT1G05950, AT1G06020, AT1G06050, AT1G06060, AT1G06137, AT1G06148,
AT1G06149, AT1G06170, AT1G06210, AT1G06340, AT1G06360, AT1G06380, AT1G06440, AT1G06450, AT1G06475, AT1G06550, AT1G06560, AT1G06590, AT1G06610, AT1G06620, AT1G06710, AT1G06810, AT1G06840, AT1G06880, AT1G06890, AT1G07030, AT1G07040, AT1G07120, AT1G07135, AT1G07160, AT1G07170,
AT1G07175, AT1G07200, AT1G07210, AT1G07300, AT1G07380, AT1G07473, AT1G07476, AT1G07480, AT1G07520, AT1G07650, AT1G07660, AT1G07680, AT1G07700, AT1G07710, AT1G07850, AT1G07870, AT1G08050, AT1G08160, AT1G08165, AT1G08315, AT1G08340, AT1G08590, AT1G08670, AT1G08710, AT1G08760,
AT1G08890, AT1G08910, AT1G08940, AT1G09040, AT1G09250, AT1G09320, AT1G09400, AT1G09410, AT1G09460, AT1G09470, AT1G09480, AT1G09500, AT1G09550, AT1G09575, AT1G09580, AT1G09625, AT1G09645, AT1G09665, AT1G09710, AT1G09812, AT1G09880, AT1G09935, AT1G09980, AT1G10020, AT1G10040,
AT1G10050, AT1G10095, AT1G10120, AT1G10140, AT1G10590, AT1G10610, AT1G10717, AT1G10740, AT1G10750, AT1G10780, AT1G10790, AT1G10800, AT1G10810, AT1G10990, AT1G11030, AT1G11112, AT1G11170, AT1G11175, AT1G11185, AT1G11210, AT1G11362, AT1G11370, AT1G11380, AT1G11470, AT1G11550,
AT1G11572, AT1G11660, AT1G11710, AT1G11730, AT1G11820, AT1G11920, AT1G11925, AT1G11940, AT1G11950, AT1G11960, AT1G11970, AT1G12000, AT1G12120, AT1G12130, AT1G12150, AT1G12160, AT1G12190, AT1G12211, AT1G12310, AT1G12320, AT1G12330, AT1G12380, AT1G12411, AT1G12423, AT1G12440,
AT1G12450, AT1G12490, AT1G12620, AT1G12660, AT1G12665, AT1G12760, AT1G12805, AT1G12810, AT1G13000, AT1G13010, AT1G13040, AT1G13195, AT1G13200, AT1G13230, AT1G13380, AT1G13390, AT1G13470, AT1G13480, AT1G13485, AT1G13490, AT1G13570, AT1G13605, AT1G13607, AT1G13630, AT1G13635,
AT1G13670, AT1G13830, AT1G13920, AT1G13930, AT1G13940, AT1G14010, AT1G14020, AT1G14040, AT1G14180, AT1G14200, AT1G14205, AT1G14340, AT1G14455, AT1G14480, AT1G14490, AT1G14500, AT1G14518, AT1G14580, AT1G14600, AT1G14630, AT1G14686, AT1G14710, AT1G14755, AT1G14770, AT1G14820,
AT1G14910, AT1G14990, AT1G15030, AT1G15060, AT1G15090, AT1G15160, AT1G15240, AT1G15330, AT1G15350, AT1G15370, AT1G15420, AT1G15430, AT1G15450, AT1G15490, AT1G15640, AT1G15670, AT1G15730, AT1G15740, AT1G15757, AT1G15760, AT1G15772, AT1G15790, AT1G15850, AT1G15860, AT1G15970,
AT1G16022, AT1G16210, AT1G16220, AT1G16310, AT1G16430, AT1G16500, AT1G16515, AT1G16520, AT1G16630, AT1G16635, AT1G16650, AT1G16670, AT1G16680, AT1G16750, AT1G16760, AT1G16840, AT1G16870, AT1G16905, AT1G16930, AT1G17150, AT1G17230, AT1G17340, AT1G17510, AT1G17570, AT1G17744,
AT1G17930, AT1G17960, AT1G17970, AT1G18070, AT1G18090, AT1G18210, AT1G18270, AT1G18280, AT1G18290, AT1G18460, AT1G18470, AT1G18550, AT1G18560, AT1G18610, AT1G18660, AT1G18720, AT1G18740, AT1G18745, AT1G18770, AT1G18773, AT1G18810, AT1G18871, AT1G18990, AT1G19000, AT1G19010,
AT1G19160, AT1G19170, AT1G19320, AT1G19330, AT1G19340, AT1G19370, AT1G19430, AT1G19530, AT1G19600, AT1G19930, AT1G19970, AT1G20135, AT1G20210, AT1G20360, AT1G20380, AT1G20500, AT1G20530, AT1G20540, AT1G20550, AT1G20670, AT1G20680, AT1G20690, AT1G20750, AT1G20760, AT1G20800,
AT1G20810, AT1G20823, AT1G20890, AT1G20910, AT1G20967, AT1G21000, AT1G21090, AT1G21140, AT1G21326, AT1G21327, AT1G21350, AT1G21400, AT1G21420, AT1G21475, AT1G21500, AT1G21520, AT1G21528, AT1G21530, AT1G21651, AT1G21660, AT1G21740, AT1G21800, AT1G21810, AT1G21835, AT1G22010,
AT1G22065, AT1G22110, AT1G22160, AT1G22170, AT1G22230, AT1G22330, AT1G22410, AT1G22440, AT1G22490, AT1G22600, AT1G22610, AT1G22810, AT1G22830, AT1G22882, AT1G22970, AT1G22980, AT1G23070, AT1G23074, AT1G23130, AT1G23149, AT1G23150, AT1G23201, AT1G23270, AT1G23330, AT1G23340,
AT1G23440, AT1G23510, AT1G23520, AT1G23530, AT1G23560, AT1G23660, AT1G23700, AT1G23720, AT1G23880, AT1G23940, AT1G24130, AT1G24210, AT1G24300, AT1G24310, AT1G24320, AT1G24330, AT1G24388, AT1G24420, AT1G24480, AT1G24485, AT1G24570, AT1G24577, AT1G24620, AT1G24650, AT1G24735,
AT1G25230, AT1G25240, AT1G25320, AT1G25472, AT1G25500, AT1G25570, AT1G26180, AT1G26190, AT1G26235, AT1G26380, AT1G26450, AT1G26550, AT1G26558, AT1G26580, AT1G26610, AT1G26680, AT1G26761, AT1G26790, AT1G26798, AT1G26930, AT1G26940, AT1G27050, AT1G27150, AT1G27170, AT1G27200,
AT1G27220, AT1G27240, AT1G27250, AT1G27290, AT1G27385, AT1G27420, AT1G27430, AT1G27461, AT1G27595, AT1G27690, AT1G27752, AT1G27900, AT1G27921, AT1G28000, AT1G28007, AT1G28060, AT1G28080, AT1G28090, AT1G28100, AT1G28120, AT1G28160, AT1G28190, AT1G28305, AT1G28306, AT1G28395,
AT1G28570, AT1G28580, AT1G28630, AT1G28710, AT1G28740, AT1G28750, AT1G28760, AT1G28800, AT1G28810, AT1G29120, AT1G29160, AT1G29240, AT1G29290, AT1G29310, AT1G29320, AT1G29370, AT1G29380, AT1G29520, AT1G29560, AT1G29640, AT1G29785, AT1G29790, AT1G29810, AT1G29820, AT1G29850,
AT1G29950, AT1G29951, AT1G29952, AT1G30016, AT1G30050, AT1G30250, AT1G30280, AT1G30440, AT1G30600, AT1G30660, AT1G30780, AT1G30845, AT1G30860, AT1G30930, AT1G30972, AT1G31240, AT1G31250, AT1G31310, AT1G31319, AT1G31370, AT1G31380, AT1G31430, AT1G31440, AT1G31500, AT1G31510,
AT1G31550, AT1G31660, AT1G31850, AT1G31940, AT1G31950, AT1G32030, AT1G32090, AT1G32120, AT1G32172, AT1G32280, AT1G32460, AT1G32470, AT1G32740, AT1G32780, AT1G32860, AT1G32928, AT1G32930, AT1G32970, AT1G32975, AT1G32980, AT1G33100, AT1G33110, AT1G33170, AT1G33250, AT1G33270,
AT1G33440, AT1G33475, AT1G33480, AT1G33607, AT1G33610, AT1G33680, AT1G33710, AT1G33760, AT1G33770, AT1G33790, AT1G33830, AT1G33900, AT1G33910, AT1G33950, AT1G34010, AT1G34040, AT1G34150, AT1G34320, AT1G34420, AT1G34470, AT1G34640, AT1G35150, AT1G35255, AT1G35350, AT1G35410,
AT1G35780, AT1G36070, AT1G36095, AT1G36350, AT1G36380, AT1G36675, AT1G36730, AT1G36732, AT1G36920, AT1G36925, AT1G36942, AT1G36950, AT1G36970, AT1G42440, AT1G42980, AT1G43000, AT1G43145, AT1G43666, AT1G43690, AT1G43910, AT1G44020, AT1G44120, AT1G44542, AT1G44608, AT1G44740,
AT1G44790, AT1G44890, AT1G45010, AT1G45150, AT1G45160, AT1G45165, AT1G45170, AT1G45180, AT1G45332, AT1G45403, AT1G46840, AT1G47271, AT1G47278, AT1G47317, AT1G47330, AT1G47370, AT1G47390, AT1G47395, AT1G47497, AT1G47670, AT1G47680, AT1G47765, AT1G47780, AT1G47810, AT1G47915,
AT1G47920, AT1G48040, AT1G48070, AT1G48080, AT1G48090, AT1G48180, AT1G48200, AT1G48210, AT1G48220, AT1G48400, AT1G48510, AT1G48530, AT1G48540, AT1G48590, AT1G48610, AT1G48670, AT1G48745, AT1G48830, AT1G48840, AT1G48953, AT1G48960, AT1G48970, AT1G49000, AT1G49032, AT1G49050,
AT1G49200, AT1G49230, AT1G49260, AT1G49310, AT1G49360, AT1G49390, AT1G49405, AT1G49470, AT1G49475, AT1G49560, AT1G49610, AT1G49800, AT1G49840, AT1G49900, AT1G49990, AT1G50020, AT1G50040, AT1G50100, AT1G50110, AT1G50190, AT1G50220, AT1G50325, AT1G50470, AT1G50570, AT1G50603,
AT1G50659, AT1G50660, AT1G50691, AT1G50730, AT1G50750, AT1G50760, AT1G50820, AT1G50830, AT1G50950, AT1G50980, AT1G51040, AT1G51130, AT1G51200, AT1G51300, AT1G51330, AT1G51340, AT1G51355, AT1G51400, AT1G51405, AT1G51480, AT1G51520, AT1G51538, AT1G51645, AT1G51805, AT1G51820,
AT1G51823, AT1G51970, AT1G52140, AT1G52180, AT1G52300, AT1G52315, AT1G52320, AT1G52342, AT1G52540, AT1G52565, AT1G52695, AT1G52750, AT1G52820, AT1G52900, AT1G52910, AT1G53010, AT1G53023, AT1G53030, AT1G53035, AT1G53039, AT1G53040, AT1G53050, AT1G53060, AT1G53163, AT1G53282,
AT1G53325, AT1G53330, AT1G53400, AT1G53430, AT1G53610, AT1G53625, AT1G53633, AT1G53660, AT1G53705, AT1G53780, AT1G53785, AT1G53980, AT1G54020, AT1G54240, AT1G54310, AT1G54440, AT1G54450, AT1G54460, AT1G54550, AT1G54775, AT1G54790, AT1G54820, AT1G54890, AT1G54950, AT1G54980,
AT1G55160, AT1G55170, AT1G55200, AT1G55210, AT1G55265, AT1G55270, AT1G55290, AT1G55360, AT1G55475, AT1G55530, AT1G55546, AT1G55550, AT1G55590, AT1G55650, AT1G55660, AT1G55800, AT1G55840, AT1G55950, AT1G56080, AT1G56085, AT1G56145, AT1G56210, AT1G56230, AT1G56290, AT1G56320,
AT1G56385, AT1G56400, AT1G56418, AT1G56620, AT1G56660, AT1G57540, AT1G57580, AT1G57610, AT1G57613, AT1G57700, AT1G57710, AT1G57720, AT1G57760, AT1G57775, AT1G57777, AT1G57780, AT1G57790, AT1G58007, AT1G58060, AT1G58070, AT1G58090, AT1G58110, AT1G58242, AT1G58400, AT1G58410,
AT1G58590, AT1G58602, AT1G59453, AT1G59550, AT1G59630, AT1G59690, AT1G59920, AT1G60060, AT1G60070, AT1G60130, AT1G60160, AT1G60230, AT1G60240, AT1G60640, AT1G60783, AT1G60820, AT1G61000, AT1G61065, AT1G61080, AT1G61090, AT1G61095, AT1G61105, AT1G61165, AT1G61170, AT1G61230,
AT1G61240, AT1G61310, AT1G61320, AT1G61350, AT1G61370, AT1G61420, AT1G61500, AT1G61550, AT1G61575, AT1G61600, AT1G61730, AT1G61740, AT1G61750, AT1G61760, AT1G61840, AT1G61890, AT1G61920, AT1G62030, AT1G62045, AT1G62060, AT1G62070, AT1G62085, AT1G62120, AT1G62170, AT1G62250,
AT1G62270, AT1G62305, AT1G62310, AT1G62320, AT1G62350, AT1G62420, AT1G62500, AT1G62660, AT1G62870, AT1G62880, AT1G63070, AT1G63080, AT1G63110, AT1G63220, AT1G63240, AT1G63290, AT1G63295, AT1G63300, AT1G63410, AT1G63470, AT1G63510, AT1G63520, AT1G63570, AT1G63580, AT1G63720,
AT1G63730, AT1G63820, AT1G63830, AT1G63855, AT1G63960, AT1G64050, AT1G64150, AT1G64180, AT1G64235, AT1G64290, AT1G64300, AT1G64355, AT1G64405, AT1G64610, AT1G64625, AT1G64700, AT1G64760, AT1G64830, AT1G64840, AT1G64920, AT1G65010, AT1G65032, AT1G65050, AT1G65070, AT1G65160,
AT1G65210, AT1G65342, AT1G65481, AT1G65483, AT1G65510, AT1G65570, AT1G65690, AT1G65710, AT1G65720, AT1G65780, AT1G65810, AT1G65830, AT1G65870, AT1G65920, AT1G66020, AT1G66173, AT1G66235, AT1G66245, AT1G66250, AT1G66360, AT1G66420, AT1G66450, AT1G66460, AT1G66490, AT1G66500,
AT1G66610, AT1G66720, AT1G66760, AT1G66855, AT1G66860, AT1G66900, AT1G66940, AT1G67050, AT1G67120, AT1G67190, AT1G67238, AT1G67310, AT1G67325, AT1G67330, AT1G67340, AT1G67350, AT1G67530, AT1G67590, AT1G67600, AT1G67623, AT1G67640, AT1G67650, AT1G67660, AT1G67720, AT1G67800,
AT1G67850, AT1G67860, AT1G67930, AT1G68070, AT1G68160, AT1G68238, AT1G68330, AT1G68360, AT1G68380, AT1G68400, AT1G68430, AT1G68470, AT1G68500, AT1G68552, AT1G68568, AT1G68585, AT1G68810, AT1G68850, AT1G68920, AT1G68935, AT1G68940, AT1G68945, AT1G69060, AT1G69170, AT1G69250,
AT1G69252, AT1G69290, AT1G69420, AT1G69485, AT1G69570, AT1G69572, AT1G69580, AT1G69610, AT1G69790, AT1G69825, AT1G69860, AT1G69890, AT1G69900, AT1G69910, AT1G69990, AT1G70030, AT1G70040, AT1G70110, AT1G70120, AT1G70130, AT1G70150, AT1G70185, AT1G70250, AT1G70270, AT1G70280,
AT1G70380, AT1G70390, AT1G70400, AT1G70470, AT1G70581, AT1G70630, AT1G70740, AT1G70750, AT1G70780, AT1G70782, AT1G70810, AT1G70944, AT1G70960, AT1G70970, AT1G70985, AT1G70990, AT1G71110, AT1G71140, AT1G71360, AT1G71420, AT1G71430, AT1G71680, AT1G71690, AT1G71695, AT1G71828,
AT1G71866, AT1G71870, AT1G72010, AT1G72140, AT1G72175, AT1G72180, AT1G72210, AT1G72240, AT1G72416, AT1G72490, AT1G72500, AT1G72570, AT1G72580, AT1G72590, AT1G72600, AT1G72700, AT1G72720, AT1G72840, AT1G72860, AT1G72890, AT1G72950, AT1G72960, AT1G73066, AT1G73120, AT1G73130,
AT1G73350, AT1G73380, AT1G73390, AT1G73440, AT1G73620, AT1G73655, AT1G73660, AT1G73760, AT1G73770, AT1G73850, AT1G73875, AT1G73900, AT1G73970, AT1G74010, AT1G74140, AT1G74150, AT1G74410, AT1G74545, AT1G74580, AT1G74630, AT1G74680, AT1G74790, AT1G75000, AT1G75060, AT1G75070,
AT1G75200, AT1G75210, AT1G75230, AT1G75260, AT1G75295, AT1G75388, AT1G75490, AT1G75590, AT1G75717, AT1G75760, AT1G75800, AT1G75810, AT1G75880, AT1G75890, AT1G75900, AT1G76070, AT1G76110, AT1G76120, AT1G76140, AT1G76190, AT1G76250, AT1G76270, AT1G76360, AT1G76380, AT1G76405,
AT1G76550, AT1G76580, AT1G76590, AT1G76610, AT1G76620, AT1G76660, AT1G76800, AT1G76910, AT1G76994, AT1G77020, AT1G77040, AT1G77060, AT1G77122, AT1G77290, AT1G77310, AT1G77400, AT1G77405, AT1G77460, AT1G77480, AT1G77500, AT1G77520, AT1G77580, AT1G77655, AT1G77680, AT1G77700,
AT1G77750, AT1G77780, AT1G77800, AT1G77810, AT1G77830, AT1G77840, AT1G77885, AT1G77890, AT1G77930, AT1G77940, AT1G78030, AT1G78110, AT1G78250, AT1G78265, AT1G78480, AT1G78500, AT1G78520, AT1G78530, AT1G78730, AT1G78810, AT1G78820, AT1G78860, AT1G78865, AT1G78880, AT1G78882,
AT1G78890, AT1G79030, AT1G79420, AT1G79470, AT1G79480, AT1G79640, AT1G79770, AT1G79970, AT1G80000, AT1G80040, AT1G80120, AT1G80133, AT1G80140, AT1G80200, AT1G80220, AT1G80245, AT1G80325, AT1G80360, AT1G80450, AT1G80510, AT1G80520, AT1G80530, AT1G80630, AT1G80640, AT1G80690,
AT1G80700, AT1G80810, AT1G80831, AT1G80865, AT1G80870, AT1G80880, AT2G01023, AT2G01210, AT2G01220, AT2G01275, AT2G01370, AT2G01410, AT2G01422, AT2G01580, AT2G01600, AT2G01680, AT2G01710, AT2G01800, AT2G01818, AT2G01820, AT2G01913, AT2G01970, AT2G01990, AT2G02400, AT2G02520,
AT2G02600, AT2G02870, AT2G02880, AT2G03000, AT2G03180, AT2G03230, AT2G03250, AT2G03260, AT2G03270, AT2G03470, AT2G03500, AT2G03560, AT2G03580, AT2G03630, AT2G03740, AT2G03770, AT2G03780, AT2G03810, AT2G03930, AT2G03932, AT2G03933, AT2G03955, AT2G04020, AT2G04037, AT2G04050,
AT2G04070, AT2G04170, AT2G04305, AT2G04500, AT2G04515, AT2G04675, AT2G05050, AT2G05260, AT2G05270, AT2G05294, AT2G05320, AT2G05330, AT2G05360, AT2G05370, AT2G05420, AT2G05500, AT2G05510, AT2G05580, AT2G05645, AT2G05720, AT2G05760, AT2G05786, AT2G05790, AT2G05830, AT2G05914,
AT2G05920, AT2G06090, AT2G06095, AT2G06500, AT2G06562, AT2G07190, AT2G07200, AT2G07215, AT2G07280, AT2G07687, AT2G10537, AT2G10940, AT2G10975, AT2G11200, AT2G11462, AT2G11620, AT2G11910, AT2G12405, AT2G12475, AT2G12945, AT2G13295, AT2G13450, AT2G13463, AT2G13630, AT2G13690,
AT2G13840, AT2G13900, AT2G14060, AT2G14070, AT2G14160, AT2G14270, AT2G14290, AT2G14690, AT2G14692, AT2G14810, AT2G14830, AT2G14850, AT2G14900, AT2G15170, AT2G15240, AT2G15270, AT2G15292, AT2G15320, AT2G15325, AT2G15440, AT2G15555, AT2G15590, AT2G15610, AT2G15730, AT2G15760,
AT2G15830, AT2G15980, AT2G16005, AT2G16018, AT2G16019, AT2G16020, AT2G16050, AT2G16230, AT2G16240, AT2G16245, AT2G16250, AT2G16594, AT2G16620, AT2G16750, AT2G16870, AT2G16880, AT2G16881, AT2G16980, AT2G16990, AT2G17036, AT2G17050, AT2G17110, AT2G17305, AT2G17442, AT2G17540,
AT2G17650, AT2G17670, AT2G17723, AT2G17760, AT2G17860, AT2G17880, AT2G17990, AT2G18070, AT2G18140, AT2G18162, AT2G18180, AT2G18193, AT2G18196, AT2G18240, AT2G18400, AT2G18410, AT2G18480, AT2G18530, AT2G18570, AT2G18590, AT2G18630, AT2G18670, AT2G18690, AT2G18740, AT2G18750,
AT2G18770, AT2G18780, AT2G18876, AT2G18900, AT2G18910, AT2G18920, AT2G18930, AT2G18940, AT2G18969, AT2G19010, AT2G19210, AT2G19290, AT2G19300, AT2G19350, AT2G19360, AT2G19400, AT2G19420, AT2G19440, AT2G19540, AT2G19572, AT2G19582, AT2G19650, AT2G19660, AT2G19700, AT2G19710,
AT2G19790, AT2G19796, AT2G19802, AT2G19850, AT2G20060, AT2G20080, AT2G20100, AT2G20320, AT2G20450, AT2G20463, AT2G20550, AT2G20613, AT2G20650, AT2G20690, AT2G20721, AT2G20722, AT2G20723, AT2G20725, AT2G20740, AT2G21080, AT2G21130, AT2G21188, AT2G21210, AT2G21220, AT2G21300,
AT2G21380, AT2G21550, AT2G21640, AT2G21655, AT2G21670, AT2G21680, AT2G21980, AT2G22050, AT2G22070, AT2G22145, AT2G22160, AT2G22270, AT2G22280, AT2G22345, AT2G22460, AT2G22482, AT2G22520, AT2G22600, AT2G22660, AT2G22720, AT2G22730, AT2G22750, AT2G22760, AT2G22790, AT2G22795,
AT2G22802, AT2G22900, AT2G22941, AT2G22942, AT2G23142, AT2G23321, AT2G23360, AT2G23440, AT2G23450, AT2G23520, AT2G23530, AT2G23672, AT2G23680, AT2G23700, AT2G23780, AT2G23790, AT2G23830, AT2G23890, AT2G23920, AT2G24020, AT2G24040, AT2G24060, AT2G24140, AT2G24230, AT2G24250,
AT2G24280, AT2G24360, AT2G24440, AT2G24513, AT2G24545, AT2G24615, AT2G24617, AT2G24680, AT2G24700, AT2G24755, AT2G24800, AT2G24810, AT2G24880, AT2G24945, AT2G24950, AT2G24990, AT2G25070, AT2G25220, AT2G25270, AT2G25320, AT2G25370, AT2G25430, AT2G25460, AT2G25480, AT2G25482,
AT2G25565, AT2G25590, AT2G25650, AT2G25670, AT2G25690, AT2G25790, AT2G25920, AT2G25950, AT2G25970, AT2G26030, AT2G26050, AT2G26100, AT2G26160, AT2G26190, AT2G26230, AT2G26267, AT2G26270, AT2G26340, AT2G26380, AT2G26390, AT2G26440, AT2G26600, AT2G26680, AT2G26695, AT2G26730,
AT2G26800, AT2G26860, AT2G26882, AT2G27090, AT2G27130, AT2G27140, AT2G27160, AT2G27228, AT2G27280, AT2G27340, AT2G27360, AT2G27389, AT2G27402, AT2G27500, AT2G27505, AT2G27520, AT2G27650, AT2G27680, AT2G27700, AT2G27710, AT2G27730, AT2G27740, AT2G27850, AT2G28060, AT2G28080,
AT2G28085, AT2G28105, AT2G28120, AT2G28140, AT2G28150, AT2G28270, AT2G28310, AT2G28315, AT2G28320, AT2G28400, AT2G28401, AT2G28410, AT2G28480, AT2G28510, AT2G28540, AT2G28580, AT2G28590, AT2G28660, AT2G28780, AT2G28810, AT2G28870, AT2G29220, AT2G29320, AT2G29790, AT2G29810,
AT2G29995, AT2G30050, AT2G30090, AT2G30115, AT2G30160, AT2G30350, AT2G30362, AT2G30450, AT2G30460, AT2G30540, AT2G30550, AT2G30600, AT2G30615, AT2G30620, AT2G30650, AT2G30700, AT2G30710, AT2G30740, AT2G30890, AT2G30933, AT2G30940, AT2G30942, AT2G30960, AT2G30984, AT2G31005,
AT2G31010, AT2G31090, AT2G31110, AT2G31210, AT2G31271, AT2G31335, AT2G31345, AT2G31390, AT2G31480, AT2G31490, AT2G31540, AT2G31710, AT2G31800, AT2G31810, AT2G31820, AT2G31920, AT2G31930, AT2G31940, AT2G31981, AT2G32000, AT2G32090, AT2G32110, AT2G32150, AT2G32190, AT2G32210,
AT2G32240, AT2G32275, AT2G32280, AT2G32295, AT2G32310, AT2G32315, AT2G32340, AT2G32487, AT2G32520, AT2G32550, AT2G32710, AT2G32760, AT2G32795, AT2G32820, AT2G32850, AT2G33090, AT2G33320, AT2G33400, AT2G33490, AT2G33509, AT2G33520, AT2G33620, AT2G33830, AT2G33840, AT2G33960,
AT2G33970, AT2G34000, AT2G34020, AT2G34080, AT2G34110, AT2G34123, AT2G34140, AT2G34150, AT2G34186, AT2G34190, AT2G34200, AT2G34224, AT2G34230, AT2G34240, AT2G34290, AT2G34320, AT2G34340, AT2G34400, AT2G34530, AT2G34540, AT2G34670, AT2G34730, AT2G34810, AT2G34890, AT2G34950,
AT2G35155, AT2G35170, AT2G35220, AT2G35250, AT2G35260, AT2G35280, AT2G35310, AT2G35360, AT2G35540, AT2G35580, AT2G35585, AT2G35680, AT2G35730, AT2G35733, AT2G35736, AT2G35760, AT2G35820, AT2G35880, AT2G35970, AT2G36200, AT2G36340, AT2G36410, AT2G36470, AT2G36500, AT2G36520,
AT2G36550, AT2G36570, AT2G36571, AT2G36580, AT2G36600, AT2G36632, AT2G36650, AT2G36710, AT2G36815, AT2G36885, AT2G36916, AT2G36950, AT2G37050, AT2G37100, AT2G37110, AT2G37150, AT2G37160, AT2G37200, AT2G37362, AT2G37420, AT2G37435, AT2G37440, AT2G37520, AT2G37530, AT2G37540,
AT2G37600, AT2G37610, AT2G37810, AT2G37820, AT2G37900, AT2G37910, AT2G37930, AT2G38090, AT2G38150, AT2G38180, AT2G38250, AT2G38300, AT2G38370, AT2G38410, AT2G38420, AT2G38500, AT2G38510, AT2G38610, AT2G38680, AT2G38710, AT2G38730, AT2G38800, AT2G38920, AT2G38970, AT2G38995,
AT2G39130, AT2G39240, AT2G39300, AT2G39320, AT2G39390, AT2G39400, AT2G39410, AT2G39710, AT2G39790, AT2G39851, AT2G39860, AT2G39870, AT2G39950, AT2G39980, AT2G40081, AT2G40110, AT2G40113, AT2G40116, AT2G40120, AT2G40230, AT2G40233, AT2G40240, AT2G40260, AT2G40360, AT2G40390,
AT2G40400, AT2G40440, AT2G40480, AT2G40500, AT2G40520, AT2G40530, AT2G40560, AT2G40570, AT2G40580, AT2G40620, AT2G40630, AT2G40650, AT2G40720, AT2G40745, AT2G40760, AT2G40820, AT2G40910, AT2G40920, AT2G40995, AT2G41060, AT2G41190, AT2G41200, AT2G41250, AT2G41330, AT2G41451,
AT2G41550, AT2G41620, AT2G41640, AT2G41800, AT2G41835, AT2G41905, AT2G41910, AT2G41920, AT2G41950, AT2G41980, AT2G42005, AT2G42030, AT2G42040, AT2G42080, AT2G42100, AT2G42140, AT2G42340, AT2G42350, AT2G42360, AT2G42720, AT2G42835, AT2G42970, AT2G42975, AT2G43090, AT2G43110,
AT2G43120, AT2G43140, AT2G43160, AT2G43371, AT2G43420, AT2G43440, AT2G43445, AT2G43760, AT2G43795, AT2G43850, AT2G43865, AT2G43945, AT2G43990, AT2G44000, AT2G44040, AT2G44070, AT2G44120, AT2G44130, AT2G44210, AT2G44220, AT2G44280, AT2G44360, AT2G44430, AT2G44581, AT2G44600,
AT2G44660, AT2G44670, AT2G44760, AT2G44770, AT2G44798, AT2G44800, AT2G44930, AT2G44940, AT2G45126, AT2G45300, AT2G45340, AT2G45360, AT2G45434, AT2G45460, AT2G45540, AT2G45590, AT2G45670, AT2G45750, AT2G45780, AT2G45820, AT2G45850, AT2G46060, AT2G46100, AT2G46140, AT2G46200,
AT2G46220, AT2G46250, AT2G46360, AT2G46380, AT2G46455, AT2G46460, AT2G46550, AT2G46572, AT2G46580, AT2G46630, AT2G46787, AT2G46810, AT2G46890, AT2G46900, AT2G47020, AT2G47120, AT2G47250, AT2G47280, AT2G47390, AT2G47480, AT2G47570, AT2G47790, AT2G47960, AT2G47970, AT2G48020,
AT2G48030, AT2G48080, AT2G48090, AT2G48100, AT2G48130, AT3G01060, AT3G01250, AT3G01270, AT3G01310, AT3G01325, AT3G01328, AT3G01350, AT3G01380, AT3G01435, AT3G01490, AT3G01660, AT3G01690, AT3G01710, AT3G01720, AT3G01730, AT3G01750, AT3G01810, AT3G01870, AT3G01940, AT3G01950,
AT3G01960, AT3G02070, AT3G02120, AT3G02220, AT3G02290, AT3G02300, AT3G02360, AT3G02400, AT3G02480, AT3G02490, AT3G02500, AT3G02715, AT3G02740, AT3G02770, AT3G02790, AT3G02840, AT3G02880, AT3G02910, AT3G02930, AT3G03000, AT3G03010, AT3G03020, AT3G03150, AT3G03240, AT3G03270,
AT3G03350, AT3G03440, AT3G03510, AT3G03550, AT3G03560, AT3G03570, AT3G03700, AT3G03726, AT3G03770, AT3G03790, AT3G03828, AT3G03880, AT3G04000, AT3G04050, AT3G04130, AT3G04140, AT3G04470, AT3G04545, AT3G04550, AT3G04590, AT3G04600, AT3G04700, AT3G04732, AT3G04855, AT3G04860,
AT3G04960, AT3G05050, AT3G05110, AT3G05220, AT3G05270, AT3G05327, AT3G05540, AT3G05545, AT3G05570, AT3G05600, AT3G05602, AT3G05640, AT3G05725, AT3G05741, AT3G05746, AT3G05910, AT3G05936, AT3G05940, AT3G06019, AT3G06090, AT3G06125, AT3G06142, AT3G06145, AT3G06150, AT3G06210,
AT3G06330, AT3G06340, AT3G06390, AT3G06435, AT3G06455, AT3G06545, AT3G06590, AT3G06620, AT3G06760, AT3G06770, AT3G06778, AT3G07115, AT3G07120, AT3G07290, AT3G07320, AT3G07500, AT3G07510, AT3G07540, AT3G07568, AT3G07620, AT3G07690, AT3G07710, AT3G07720, AT3G07790, AT3G07810

Family: C2C2dof
Product: Dof-type zinc finger DNA-binding family protein
GEO sample: GSM1925181
